Organism: Homo sapiens
Source: Harmonizome dataset GO Molecular Function Annotations
Set type: molecular function
Association: gene-molecular function associations from curated gene annotations
Measurement: association by literature curation

Genes (88):
COL6A3 HMSD APLP2 WFDC8 CRIM1 SERPINB11 SPINK9 ITIH2 APP FURIN SPINT3 ITIH1 SERPINB8 SPINK6 SERPINB12 TFPI HRG SERPINB2 ITIH4 SPINK13 PI3 SERPINI2 CPAMD8 SERPINB10 SPINK8
SERPIND1 SERPINA9 SPINK4 SLPI ITIH6 SERPINE3 SPINK14 PEBP1 SERPINA12 AGT SERPINB7 SERPINE1 SERPINA11 WFDC13 SPINK1 WFDC10A PAPLN SPINK7 SPINK2 SPOCK1 ITIH5 WFDC12 SERPINF2 SERPINA7 SERPINE2
SERPINB13 SERPINA6 WFDC5 SERPINI1 SERPINA4 PCSK1N SERPINA3 A2M WFDC1 SERPINF1 AMBP SERPINA1 SPINT1 ITIH3 SERPINA5 SERPINC1 SERPING1 CD109 SERPINH1 RECK SERPINB6 SERPINB4 COL28A1 SPINT2 SERPINA10
SERPINB3 TFPI2 SPINK5 SERPINB9 SERPINB5 SERPINB1 WFIKKN2 ANOS1 WFDC2 WFDC3 SPINT4 COL7A1 WFIKKN1

Gene list: serine-type endopeptidase inhibitor activity
Stops, prevents or reduces the activity of serine-type endopeptidases, enzymes that catalyze the hydrolysis of nonterminal peptide bonds in a polypeptide chain; a serine residue (and a histidine residue) are at the active center of the enzyme. (Gene Ontology, GO_0004867)
Link: http://amigo.geneontology.org/amigo/term/GO:0004867
